# regulation of protein lipidation

Organism: Mus musculus
Source: Gene Ontology annotations
Aspect: biological process
Evidence codes: IDA direct assay; ISO sequence orthology; ISS sequence or structural similarity

Any process that modulates the frequency, rate or extent of protein lipidation.

Genes annotated directly (5):
- Atg101 (autophagy related 101): involved in, IDA PMID:19225151; ISO
- Atg13 (autophagy related 13): involved in, IDA PMID:19225151; ISO
- Rabl3 (RAB, member RAS oncogene family-like 3): involved in, ISS; ISO
- Rb1cc1 (RB1-inducible coiled-coil 1): involved in, IDA PMID:19225151; ISO
- Ulk1 (unc-51 like kinase 1): involved in, IDA PMID:19225151; ISO

Complexes and other annotated entities (1):
- ULK1-ATG13-RB1CC1-ATG101 autophagy initiation complex: involved in, IDA PMID:19225151

Further genes annotated to more specific terms (5):
Hhatl, Pik3c3, Rab3gap1, Rab3gap2, Svip

Identifier: GO:1903059
Synonyms: regulation of lipid:protein modification; regulation of protein amino acid lipidation
Parent terms: is a regulation of macromolecule biosynthetic process; is a regulation of protein modification process; is a regulation of lipoprotein metabolic process
Regulates: regulates protein lipidation
Child terms with annotated genes: regulation of N-terminal protein palmitoylation (1); negative regulation of protein lipidation (1); positive regulation of protein lipidation (4)
